microRNA set: regulation of transcription by RNA polymerase III
Species: Mus musculus
Database: miEAA, miRPathDB GO Biological process mature

microRNAs (1):
mmu-miR-503-5p
